# positive regulation of phospholipid efflux

Organism: Gallus gallus
Source: Gene Ontology annotations
Aspect: biological process
Evidence codes: IEA electronic annotation

Any process that activates or increases the frequency, rate or extent of phospholipid efflux.

Genes annotated directly (2):
- ABCA3 (ATP binding cassette subfamily A member 3): involved in, IEA
- APOA1 (apolipoprotein AI): involved in, IEA

Identifier: GO:1902995
Synonyms: positive regulation of phospholipid export; up regulation of phospholipid efflux; up regulation of phospholipid export; up-regulation of phospholipid efflux; up-regulation of phospholipid export; upregulation of phospholipid efflux
Parent terms: is a regulation of phospholipid efflux; is a positive regulation of phospholipid transport
Regulates: positively regulates phospholipid efflux
